# Integration Of Provirus

Organism: Homo sapiens
Source: Enrichr library Reactome Pathways 2024
Set type: genes taking part in a curated pathway
Resource: https://reactome.org/download-data

Genes (15):
KPNA1, LIG4, GAG, HMGA1, PPIA, XRCC4, REV, VIF, GAG-POL, XRCC6, BANF1, VPR, XRCC5, PSIP1, SGTA
